EMG: myotonic discharges
Homo sapiens, Human Phenotype Ontology gene annotations

High frequency discharges in electromyography (EMG) that vary in amplitude and frequency, waxing and waning continuously with firing frequencies ranging from 150/second down to 20/second and producing a sound that has been referred to as a dive bomber sound.

Identifier: HP:0100284
Parent terms: is a EMG abnormality

Genes with this phenotype in their diseases (9):
- CLCN1 (chloride voltage-gated channel 1): Thomsen and Becker disease (ORPHA:614, very frequent)
- DNM2 (dynamin 2): autosomal dominant centronuclear myopathy (OMIM:160150, 1/1)
- DST (dystonin): congenital myopathy 29 (OMIM:621510, 1/1)
- GNE (glucosamine (UDP-N-acetyl)-2-epimerase/N-acetylmannosamine kinase): GNE myopathy (ORPHA:602, frequent)
- HSPG2 (heparan sulfate proteoglycan 2): Schwartz-Jampel syndrome type 1 (OMIM:255800, 1/3)
- LRP12 (LDL receptor related protein 12): oculopharyngodistal myopathy 1 (OMIM:164310, 8/16)
- MTMR14 (myotubularin related protein 14): autosomal dominant centronuclear myopathy (OMIM:160150, 1/1)
- SCN4A (sodium voltage-gated channel alpha subunit 4): paramyotonia congenita of Von Eulenburg (OMIM:168300, 2/2); Myotonia fluctuans (ORPHA:99734, very frequent)
- SGCG (sarcoglycan gamma): Gamma-sarcoglycan-related limb-girdle muscular dystrophy R5 (ORPHA:353, frequent)

Genes in whose patients this phenotype was looked for and not seen (1):
- ATP2A1 (ATPase sarcoplasmic/endoplasmic reticulum Ca2+ transporting 1): Brody myopathy (OMIM:601003, 0/5)
